microRNA set: nuclear lumen
Species: Homo sapiens
Database: miEAA, miRPathDB GO Cellular component mature

microRNAs (374):
hsa-miR-200a-3p, hsa-let-7f-1-3p, hsa-miR-548ar-5p, hsa-miR-7157-5p, hsa-miR-505-5p, hsa-miR-1180-3p, hsa-miR-6795-5p, hsa-miR-1301-3p, hsa-miR-874-3p, hsa-miR-301a-3p, hsa-miR-494-3p, hsa-miR-8078, hsa-miR-4735-3p, hsa-miR-92a-1-5p, hsa-miR-519a-3p, hsa-miR-8085, hsa-miR-548t-3p, hsa-miR-4795-5p, hsa-miR-519c-3p, hsa-let-7a-3p, hsa-miR-664a-3p, hsa-miR-376b-3p, hsa-miR-21-5p, hsa-let-7c-5p, hsa-miR-221-3p,
hsa-miR-128-3p, hsa-miR-629-5p, hsa-miR-3202, hsa-miR-582-5p, hsa-miR-3121-3p, hsa-miR-656-3p, hsa-miR-27a-3p, hsa-let-7c-3p, hsa-miR-18a-3p, hsa-miR-93-3p, hsa-miR-222-3p, hsa-miR-342-3p, hsa-miR-6077, hsa-miR-4671-5p, hsa-miR-130a-5p, hsa-miR-3611, hsa-miR-29b-2-5p, hsa-miR-4295, hsa-miR-449a, hsa-miR-770-5p, hsa-miR-153-5p, hsa-miR-4668-3p, hsa-miR-555, hsa-miR-30d-5p, hsa-miR-766-3p,
hsa-miR-361-5p, hsa-miR-548as-5p, hsa-miR-5701, hsa-miR-4504, hsa-miR-2681-5p, hsa-miR-218-2-3p, hsa-miR-155-5p, hsa-miR-6073, hsa-miR-889-3p, hsa-miR-203a-3p, hsa-miR-548j-5p, hsa-miR-6825-5p, hsa-miR-1207-5p, hsa-miR-100-5p, hsa-miR-548e-5p, hsa-miR-133a-5p, hsa-miR-548d-5p, hsa-miR-548h-5p, hsa-miR-382-3p, hsa-miR-30a-5p, hsa-miR-24-3p, hsa-miR-4723-5p, hsa-miR-6512-5p, hsa-miR-1825, hsa-miR-6124,
hsa-let-7e-5p, hsa-miR-139-5p, hsa-miR-548o-5p, hsa-miR-7111-5p, hsa-miR-216a-5p, hsa-miR-548z, hsa-let-7b-5p, hsa-miR-2052, hsa-miR-548bb-5p, hsa-miR-485-3p, hsa-miR-10b-5p, hsa-miR-539-5p, hsa-miR-3668, hsa-let-7b-3p, hsa-miR-8061, hsa-miR-4766-5p, hsa-miR-195-5p, hsa-miR-4666a-3p, hsa-miR-2277-5p, hsa-miR-23a-3p, hsa-miR-423-3p, hsa-miR-7855-5p, hsa-miR-200a-5p, hsa-miR-935, hsa-miR-141-3p,
hsa-miR-30c-5p, hsa-miR-519b-3p, hsa-miR-196b-5p, hsa-miR-548l, hsa-miR-19b-3p, hsa-miR-22-3p, hsa-miR-548b-5p, hsa-miR-6083, hsa-miR-4760-5p, hsa-miR-539-3p, hsa-miR-300, hsa-miR-6810-5p, hsa-miR-520d-5p, hsa-miR-1-3p, hsa-miR-340-5p, hsa-miR-548w, hsa-miR-31-5p, hsa-miR-6878-5p, hsa-miR-7-1-3p, hsa-miR-2054, hsa-miR-4668-5p, hsa-miR-6816-3p, hsa-miR-548bb-3p, hsa-miR-503-5p, hsa-miR-4271,
hsa-miR-548at-5p, hsa-miR-33b-3p, hsa-miR-199a-5p, hsa-miR-328-3p, hsa-miR-604, hsa-miR-3973, hsa-miR-548aq-5p, hsa-miR-524-5p, hsa-miR-3692-3p, hsa-miR-190a-3p, hsa-miR-181b-5p, hsa-miR-6786-3p, hsa-miR-5681a, hsa-miR-548ab, hsa-miR-548ak, hsa-miR-1276, hsa-miR-371b-3p, hsa-miR-146a-3p, hsa-miR-101-3p, hsa-miR-651-3p, hsa-miR-561-3p, hsa-miR-125b-5p, hsa-miR-93-5p, hsa-miR-4802-5p, hsa-miR-6739-5p,
hsa-miR-29c-3p, hsa-miR-3179, hsa-miR-17-5p, hsa-miR-4423-3p, hsa-miR-5692a, hsa-miR-1322, hsa-miR-548au-5p, hsa-miR-625-5p, hsa-miR-34c-5p, hsa-miR-548v, hsa-miR-19a-3p, hsa-miR-652-3p, hsa-let-7a-2-3p, hsa-miR-581, hsa-miR-376a-5p, hsa-miR-548h-3p, hsa-miR-212-3p, hsa-miR-410-3p, hsa-miR-548ay-3p, hsa-miR-187-5p, hsa-miR-26a-5p, hsa-miR-548a-5p, hsa-miR-484, hsa-miR-519d-3p, hsa-miR-200b-3p,
hsa-miR-615-3p, hsa-miR-219a-2-3p, hsa-miR-584-5p, hsa-miR-5681b, hsa-miR-744-5p, hsa-miR-3925-3p, hsa-miR-6809-3p, hsa-miR-381-3p, hsa-miR-6820-5p, hsa-miR-4310, hsa-miR-548c-5p, hsa-miR-4262, hsa-miR-8054, hsa-miR-4694-3p, hsa-miR-4672, hsa-miR-3190-3p, hsa-miR-7-2-3p, hsa-miR-25-3p, hsa-miR-559, hsa-miR-760, hsa-miR-320e, hsa-miR-192-5p, hsa-miR-6792-5p, hsa-miR-215-5p, hsa-miR-199b-5p,
hsa-miR-1296-5p, hsa-miR-4725-3p, hsa-miR-590-3p, hsa-miR-877-5p, hsa-miR-130a-3p, hsa-miR-513a-5p, hsa-miR-5584-5p, hsa-miR-4447, hsa-miR-548aa, hsa-miR-548ap-3p, hsa-miR-144-3p, hsa-miR-548ac, hsa-miR-3189-5p, hsa-miR-3662, hsa-miR-99a-5p, hsa-miR-424-5p, hsa-miR-106b-3p, hsa-miR-15b-5p, hsa-miR-23c, hsa-miR-4795-3p, hsa-miR-92a-3p, hsa-miR-6731-5p, hsa-miR-1185-1-3p, hsa-miR-23b-3p, hsa-miR-30e-5p,
hsa-miR-548ay-5p, hsa-miR-335-3p, hsa-miR-206, hsa-miR-6870-5p, hsa-miR-16-5p, hsa-miR-203a-5p, hsa-miR-6126, hsa-miR-548ae-5p, hsa-miR-18b-5p, hsa-miR-8086, hsa-miR-4302, hsa-miR-3162-3p, hsa-miR-27b-3p, hsa-miR-548as-3p, hsa-miR-758-5p, hsa-miR-142-5p, hsa-miR-510-5p, hsa-miR-605-5p, hsa-miR-429, hsa-miR-940, hsa-miR-4440, hsa-miR-548i, hsa-miR-125a-5p, hsa-miR-423-5p, hsa-miR-130b-3p,
hsa-miR-92b-3p, hsa-miR-548t-5p, hsa-miR-548d-3p, hsa-miR-186-5p, hsa-miR-548k, hsa-miR-376a-3p, hsa-miR-149-5p, hsa-miR-200b-5p, hsa-miR-488-5p, hsa-miR-5687, hsa-miR-7150, hsa-miR-301b-3p, hsa-miR-877-3p, hsa-miR-4778-5p, hsa-miR-605-3p, hsa-miR-4712-5p, hsa-miR-518b, hsa-miR-1257, hsa-miR-20a-5p, hsa-miR-296-3p, hsa-miR-3154, hsa-miR-4491, hsa-miR-512-5p, hsa-miR-107, hsa-miR-4709-3p,
hsa-miR-8076, hsa-miR-181d-5p, hsa-miR-944, hsa-miR-17-3p, hsa-miR-6889-5p, hsa-miR-6838-5p, hsa-miR-548av-5p, hsa-miR-6780b-5p, hsa-miR-218-5p, hsa-miR-4282, hsa-miR-4762-5p, hsa-miR-33a-3p, hsa-miR-4509, hsa-miR-5698, hsa-miR-1229-3p, hsa-miR-16-1-3p, hsa-miR-200c-3p, hsa-miR-4747-5p, hsa-miR-98-5p, hsa-miR-548av-3p, hsa-miR-196a-5p, hsa-miR-324-3p, hsa-miR-29a-3p, hsa-miR-98-3p, hsa-miR-548y,
hsa-miR-324-5p, hsa-miR-548ad-5p, hsa-miR-185-5p, hsa-miR-526b-3p, hsa-miR-4773, hsa-miR-183-3p, hsa-miR-331-3p, hsa-miR-138-5p, hsa-miR-1303, hsa-miR-648, hsa-miR-548ap-5p, hsa-miR-342-5p, hsa-miR-5196-5p, hsa-miR-151a-5p, hsa-miR-4745-5p, hsa-miR-6835-3p, hsa-miR-454-3p, hsa-miR-5011-5p, hsa-miR-181c-5p, hsa-miR-4485-5p, hsa-miR-646, hsa-miR-1246, hsa-miR-497-5p, hsa-miR-421, hsa-let-7g-3p,
hsa-miR-106a-5p, hsa-miR-548am-5p, hsa-let-7a-5p, hsa-miR-2110, hsa-let-7f-2-3p, hsa-miR-425-5p, hsa-miR-3163, hsa-miR-96-5p, hsa-miR-3188, hsa-miR-29b-3p, hsa-miR-18a-5p, hsa-miR-3666, hsa-miR-103a-3p, hsa-miR-1226-3p, hsa-miR-518c-3p, hsa-miR-548at-3p, hsa-miR-766-5p, hsa-miR-145-5p, hsa-miR-548n, hsa-miR-505-3p, hsa-miR-3613-3p, hsa-miR-4472, hsa-miR-1260b, hsa-miR-1179, hsa-miR-92a-2-5p,
hsa-miR-34a-5p, hsa-miR-4261, hsa-miR-1277-5p, hsa-miR-4481, hsa-miR-135a-5p, hsa-miR-106b-5p, hsa-miR-193b-3p, hsa-miR-6887-5p, hsa-miR-182-5p, hsa-miR-181a-5p, hsa-miR-20b-5p, hsa-miR-548az-5p, hsa-miR-4657, hsa-miR-15a-5p, hsa-miR-378a-3p, hsa-miR-183-5p, hsa-miR-548c-3p, hsa-miR-1185-2-3p, hsa-miR-665, hsa-miR-99b-5p, hsa-miR-142-3p, hsa-miR-3148, hsa-miR-10a-5p, hsa-miR-30b-5p
